PMC6751266 F2
Homo sapiens, Enrichr library PFOCR Pathways 2023

Study: PMC6751266
Set type: genes read from a pathway figure of a published paper
Resource: https://pfocr.wikipathways.org/

Genes (10):
- FOXO1 (forkhead box O1)
- EGF (epidermal growth factor)
- SMAD4 (SMAD family member 4)
- FBXW7 (F-box and WD repeat domain containing 7)
- GSK3B (glycogen synthase kinase 3 beta)
- SMAD2 (SMAD family member 2)
- SMAD3 (SMAD family member 3)
- MYC (MYC proto-oncogene, bHLH transcription factor)
- SMAD6 (SMAD family member 6)
- PHLPP2 (PH domain and leucine rich repeat protein phosphatase 2)
